# NOREPINEPHRINE BITARTRATE

Organism: Homo sapiens
Source: Harmonizome dataset DGIdb Drug Targets 2026
Set type: drug
Association: protein-drug associations by data aggregation and curation
Measurement: association by data aggregation

Genes (9):
ADRB3, ADRA2B, ADRA1B, ADRA1D, ADRA2A, ADRA2C, ADRB1, ADRA1A, ADRB2

Link: https://dgidb.org/results?searchType=drug&searchTerms=NOREPINEPHRINE BITARTRATE
